GO term: positive regulation of immunoglobulin mediated immune response
Species: Homo sapiens
Database: Gene Ontology annotations
Description: Any process that activates or increases the frequency, rate, or extent of an immunoglobulin mediated immune response.
Identifier: GO:0002891
Synonyms: up regulation of immunoglobulin mediated immune response; up-regulation of immunoglobulin mediated immune response; upregulation of immunoglobulin mediated immune response
Parent terms: is a positive regulation of B cell mediated immunity; is a regulation of immunoglobulin mediated immune response
Regulates: positively regulates immunoglobulin mediated immune response
Child terms with annotated genes: positive regulation of type III hypersensitivity (1); positive regulation of type I hypersensitivity (1); positive regulation of type II hypersensitivity (1); positive regulation of humoral immune response mediated by circulating immunoglobulin (1); positive regulation of isotype switching (19); positive regulation of immunoglobulin production in mucosal tissue (2)
Aspect: biological process
Evidence codes: IBA biological aspect of ancestor; IDA direct assay; IMP mutant phenotype; ISS sequence or structural similarity

Genes annotated directly (3):
- NECTIN2 (nectin cell adhesion molecule 2): involved in, IMP PMID:16831868; IBA
- TNFSF4 (TNF superfamily member 4): involved in, ISS
- CD226 (CD226 molecule): involved in, IDA PMID:16831868; IBA

Further genes annotated to more specific terms (23):
- BTK (Bruton tyrosine kinase)
- CLCF1 (cardiotrophin like cytokine factor 1)
- HLA-E (major histocompatibility complex, class I, E)
- HMCES (5-hydroxymethylcytosine binding, ES cell specific)
- IL4 (interleukin 4)
- IL40 (interleukin 40)
- KMT5B (lysine methyltransferase 5B)
- KMT5C (lysine methyltransferase 5C)
- MAD2L2 (mitotic arrest deficient 2 like 2)
- MLH1 (mutL homolog 1)
- MSH2 (mutS homolog 2)
- PAXIP1 (PAX interacting protein 1)
- PMS2 (PMS1 homolog 2, mismatch repair system component)
- RIF1 (replication timing regulatory factor 1)
- SHLD1 (shieldin complex subunit 1)
- SHLD2 (shieldin complex subunit 2)
- SHLD3 (shieldin complex subunit 3)
- TFRC (transferrin receptor)
- TGFB1 (transforming growth factor beta 1)
- TNFSF13 (TNF superfamily member 13)
- TP53BP1 (tumor protein p53 binding protein 1)
- TREM2 (triggering receptor expressed on myeloid cells 2)
- XCL1 (X-C motif chemokine ligand 1)
